# BEZ235

Organism: Homo sapiens
Source: DSigDB
Evidence: kinase inhibitor profiling, LINCS panel

Targets (6):
- FLT3 (fms related receptor tyrosine kinase 3): 12.0% of control activity at 1uM
- PIK3CA (phosphatidylinositol-4,5-bisphosphate 3-kinase catalytic subunit alpha): 2.8% of control activity at 1uM; 3.8% of control activity at 1uM; 6.2% of control activity at 1uM; 5.1% of control activity at 1uM
- PIK3C2G (phosphatidylinositol-4-phosphate 3-kinase catalytic subunit type 2 gamma): 4.4% of control activity at 1uM
- MAP4K2 (mitogen-activated protein kinase kinase kinase kinase 2): 11.0% of control activity at 1uM
- PIK3C2B (phosphatidylinositol-4-phosphate 3-kinase catalytic subunit type 2 beta): 2.8% of control activity at 1uM
- PIK3CD (phosphatidylinositol-4,5-bisphosphate 3-kinase catalytic subunit delta): 7.2% of control activity at 1uM
